retinol binding
Gallus gallus, Gene Ontology annotations

Binding to retinol, vitamin A1, 2,6,6-trimethyl-1-(9'-hydroxy-3',7'-dimethylnona-1',3',5',7'-tetraenyl)cyclohex-1-ene, one of the three components that makes up vitamin A. Retinol is an intermediate in the vision cycle and it also plays a role in growth and differentiation.

Identifier: GO:0019841
Synonyms: vitamin A1 alcohol binding; vitamin A1 binding
Parent terms: is a retinoid binding; is a vitamin binding; is a alcohol binding
Child terms with annotated genes: all-trans-retinol binding (2)
Aspect: molecular function
Evidence codes: IBA biological aspect of ancestor; IDA direct assay; IPI physical interaction; ISM sequence model

Genes annotated directly (2):
- GDF2 (growth differentiation factor 2): enables, IBA
- RBP4 (retinol binding protein 4): enables, IDA PMID:7548118; IDA PMID:805200; IDA PMID:9270874; IPI with all-trans-retinol PMID:986177; 2 more

Further genes annotated to more specific terms (2):
- CYP2W2 (cytochrome P450, family 2, subfamily W, polypeptide 2)
- RBP1 (retinol binding protein 1)
